Muscle Hypertonia
Rattus norvegicus, Rat Genome Database disease ontology annotations

Abnormal increase in skeletal or smooth muscle tone. Skeletal muscle hypertonicity may be associated with PYRAMIDAL TRACT lesions or BASAL GANGLIA DISEASES.

Identifier: DOID:9008941
Synonyms: Detrusor Muscle Hypertonia; Detrusor Muscle Hypertonias; Hypermyotonia; Hypermyotonias; Infantile Hypertonia; Infantile Hypertonias
Parent terms: is a Neuromuscular Manifestations
Child terms with annotated genes: myofibrillar myopathy 7 (1); Muscle Rigidity (22); Muscle Spasticity (234)
Evidence codes: ISO sequence orthology

Genes annotated directly (3):
- Bcan (brevican): ISO from OMIA PMID:15971896
- Capn1 (calpain 1): ISO from ClinVar PMID:25741868
- Oxt (oxytocin/neurophysin I prepropeptide): ISO from CTD PMID:2862618

Further genes annotated to more specific terms (252):
Abcc9, Adcy5, Adra2a, Aff2, Afg2a, Afg2b, Afg3l2, Ahdc1, Aldh18a1, Als2, Ampd2, Ankfy1, Ap1g1, Ap4m1, Apob, App, Arhgef9, Arnt2, Arsa, Arx, Atad1, Atl1, Atp1a2, Atp1a3, Atp2b3,
Atp5f1a, Atp7b, Atp8a2, Atrx, Bcas3, C1h19orf12, Cacna1c, Cacna1d, Cacna1g, Cacnb4, Camk2b, Camta1, Ccdc88c, Cep290, Chd3, Chmp1a, Chp1, Cic, Cln6, Cnksr2, Cnr1, Cntnap1, Col1a1, Col4a1, Coq4,
Cp, Cpt2, Crebbp, Csf1r, Ctc1, Ctnnb1, Ctsd, Cul4b, Cyp2d4, Cyp2u1, Cyp7b1, Dab1, Dars2, Ddhd1, Ddx3x, Dnmt1, Dyrk1a, Eefsec, Eif2ak1, Eif2ak2, Elovl4, Ep300, Exosc8, Eya1, Fa2h,
Fat2, Foxg1, Frmpd4, Gabrb2, Gad1, Galc, Gamt, Gatad2b, Gba1, Gch1, Gfap, Gjc2, Glra1, Glrb, Glrx5, Gnb1, Gphn, Gria3, Grin1, Grin2a, Hars1, Hexa, Hpd, Hpdl, Hsd17b4,
Htra1, Huwe1, Idh2, Ifih1, Ints8, Iqsec2, Kat6a, Kcna3, Kcnc3, Kcnma1, Kcnq2, Kcnt1, Kcnv2, Kctd7, Kdm5c, Kif1a, Kif1c, Kif5a, Kif7, Klhl7, Kmt2b, Kras, Ky, Lama2, Letm1,
Lmna, Magel2, Mars2, Mcoln1, Mecp2, Med27, Mks1, Morc2, Mrps34, mt-Atp6, Mthfr, Mtor, Mtpap, Mtr, Naglu, Nbas, Nefl, Nfix, Nkx6-2, Npc1, Npy, Nsrp1, Ntrk1, Nts, Ogt,
Ophn1, Orc3, Pah, Pde8b, Pdha1, Pex10, Pgbd5, Pigt, Pik3r5, Pla2g6, Pmm2, Pmp22, Pmpca, Pnpla6, Pola1, Polg, Polr3a, Polr3b, Pot1, Ppt1, Prkn, Pum1, Rab11a, Rab3gap1, Ranbp2,
Rarb, Reep1, Rint1, Rlim, Rnaseh2a, Rnaseh2b, Rogdi, Rtn2, Ryr1, Ryr3, Sacs, Samd9l, Sart3, Scamp5, Scn2a, Scn8a, Scyl1, Sdha, Sdhaf1, Setbp1, Setd1b, Setx, Sf3b4, Shmt2, Ski,
Slc16a2, Slc1a4, Slc25a46, Slc2a1, Slc6a5, Snrnp200, Snx14, Spast, Spg11, Sptan1, Sptbn1, Sqstm1, Steep1, Stn1, Stub1, Stxbp1, Surf1, Syne1, Syne2, Synj1, Tango2, Tardbp, Tbc1d24, Tbce, Tbx19,
Tceal1, Tcf20, Tcf4, Tgfbr1, Th, Tmem151a, Tmem67, Tmx2, Tnfaip3, Tnr, Trak1, Trappc4, Ttbk2, Tuba4a, Tubb2b, Tubb3, Tubb4a, Tubb5, Ufc1, Ugp2, Vamp1, Vps13a, Vps35, Vps4a, Washc5,
Wfs1, Zbtb18
